GO term: mammary gland epithelium development
Species: Canis lupus familiaris
Database: Gene Ontology annotations
Description: The process whose specific outcome is the progression of the mammary gland epithelium over time, from its formation to the mature structure. The mammary gland is a large compound sebaceous gland that in female mammals is modified to secrete milk.
Identifier: GO:0061180
Synonyms: breast epithelium development
Parent terms: is a epithelium development; part of mammary gland development
Child terms with annotated genes: mammary gland epithelial cell proliferation (2); mammary gland duct morphogenesis (2); mammary gland epithelial cell differentiation (7)
Aspect: biological process
Evidence codes: IEA electronic annotation

Genes annotated directly (1):
- WNT2 (Wnt family member 2): involved in, IEA

Further genes annotated to more specific terms (9):
- EPHA2 (EPH receptor A2)
- ERBB4 (erb-b2 receptor tyrosine kinase 4)
- FOXB1 (forkhead box B1)
- ID2 (inhibitor of DNA binding 2)
- IRF6 (interferon regulatory factor 6)
- LATS1 (large tumor suppressor kinase 1)
- LBH (LBH regulator of WNT signaling pathway)
- PERP (p53 apoptosis effector related to PMP22)
- ZNF703 (zinc finger protein 703)
